# Meesmann corneal dystrophy 2

Organism: Caenorhabditis elegans
Source: Alliance of Genome Resources disease annotations
Evidence codes: IEA electronic annotation

A Messmann corneal dystrophy that is characterized by fragility of the anterior corneal epithelium and the presence of intraepithelial microcysts and that has material basis in heterozygous mutation in the KRT3 gene on chromosome 12q13.

Associated genes (2):
- ifc-1 (Intermediate filament protein ifc-1): implicated via orthology, IEA based on KRT3 (Hsa)
- ifc-2 (IF rod domain-containing protein;Intermediate Filament, C;Intermediate filament protein ifc-2): implicated via orthology, IEA based on KRT3 (Hsa)

Identifier: DOID:0080671
Synonyms: MECD2
Parent terms: is a autosomal dominant disease; is a Meesmann corneal dystrophy
